Gene list: Rhinovirus B48 2A (P2-A)
Species: Homo sapiens
Database: Enrichr library Virus-Host PPI P-HIPSTer 2020
Set type: human proteins that interact, or are predicted to interact, with a virus or viral protein
Resource: http://phipster.org/

Genes (16):
ARHGEF4, ATM, FN1, GRB2, NPM1, SFN, SRC, STAT1, STAT3, SUMO2, YWHAB, YWHAE, YWHAG, YWHAH, YWHAQ, YWHAZ
